GO term: glucose 6-phosphate:phosphate antiporter activity
Species: Danio rerio
Database: Gene Ontology annotations
Description: Enables the transfer of a solute or solutes from one side of a membrane to the other according to the reaction: glucose 6-phosphate(out) + phosphate(in) = glucose 6-phosphate(in) + phosphate(out).
Identifier: GO:0061513
Synonyms: glucose 6-phosphate:inorganic phosphate antiporter activity
Parent terms: is a glucose-6-phosphate transmembrane transporter activity; is a hexose-phosphate:phosphate antiporter activity
Aspect: molecular function
Evidence codes: IBA biological aspect of ancestor; IEA electronic annotation; ISS sequence or structural similarity

Genes annotated directly (2):
- slc37a2 (solute carrier family 37 member 2): enables, IEA; ISS; IBA
- slc37a4b (solute carrier family 37 member 4b): enables, IBA
